Organism: Homo sapiens
Source: INOH, ConsensusPathDB

Genes (34):
GLO1 ME2 LDHC LDHD ME1 HAGHL DLAT ALDH7A1 HAGH PDHB ALDH1B1 LDHB MLYCD ALDH3A2 ME3 ACACB PDHA2 PKLR LDHAL6B ACACA ACYP2 DLD PDHA1 ACAT1 LDHA
ACAT2 PKM ACYP1 ALDH1A1 ALDH1A2 ACSS2 ALDH9A1 HMGCL ALDH2

Pathway: Pyruvate metabolism
